Organism: Homo sapiens
Source: Harmonizome dataset DGIdb Drug Targets 2026
Set type: drug
Association: protein-drug associations by data aggregation and curation
Measurement: association by data aggregation

Genes (39):
MAPKAPK5 TSSK2 TSSK1B RPS6KA5 PLK3 PRKG1 PRKX NEK2 MELK BRSK1 PTK2B STK3 ITK LIMK1 SLK MAP4K5 PLK4 DYRK1A PTK2 RPS6KA3 MAP4K4 AXL CLK4 SRC GSK3B
LCK CSF1R NTRK1 FLT4 FLT1 JAK3 KIT FGFR1 JAK2 PLK1 ERBB2 KDR FLT3 EGFR

Set: GW843682X
Link: https://dgidb.org/results?searchType=drug&searchTerms=GW843682X
